regulation of glutamate secretion
Mus musculus, Gene Ontology annotations

Any process that modulates the frequency, rate or extent of the controlled release of glutamate.

Identifier: GO:0014048
Parent terms: is a regulation of organic acid transport; is a regulation of amino acid transport; is a regulation of secretion by cell
Regulates: regulates glutamate secretion
Child terms with annotated genes: positive regulation of glutamate secretion (19); negative regulation of glutamate secretion (9); regulation of glutamate secretion, neurotransmission (8)
Aspect: biological process
Evidence codes: IEA electronic annotation; IMP mutant phenotype; ISO sequence orthology

Genes annotated directly (4):
- Homer2 (homer scaffolding protein 2): involved in, ISO
- Snca (synuclein, alpha): acts upstream of or within, IMP (regulates glutamate secretion) PMID:17689254
- Gabbr1 (gamma-aminobutyric acid type B receptor subunit 1): involved in, ISO; IEA
- Grm2 (glutamate receptor, metabotropic 2): involved in, ISO; IEA

Further genes annotated to more specific terms (28):
Ntsr1, Cck, Avpr1a, Slc38a2, Kmo, Il1b, Grm7, Grin2b, Trh, Dtnbp1, P2rx7, Ptgs2, Syt4, Hrh3, Avp, Stxbp1, Rab3gap1, Adora1, Htr6, Il1rn, Nr3c1, Adora2a, Npy5r, Avpr1b, Prkg1,
Ptger2, Snap25, Dpysl2
